cellular hyperosmotic response
Escherichia coli K-12, Gene Ontology annotations

Any process that results in a change in state or activity of a cell (in terms of movement, secretion, enzyme production, gene expression, etc.) as a result of detection of, or exposure to, a hyperosmotic environment, i.e. an environment with a higher concentration of solutes than the organism or cell.

Identifier: GO:0071474
Synonyms: cellular HOG response; cellular hypertonic response; cellular response to hypertonicity
Parent terms: is a hyperosmotic response; is a cellular response to osmotic stress
Child terms with annotated genes: cellular hyperosmotic salinity response (2)
Aspect: biological process
Evidence codes: EXP inferred from experiment; IDA direct assay; IEA electronic annotation; IEP expression pattern

Genes annotated directly (5):
- treA (periplasmic trehalase): acts upstream of or within, IEP PMID:1710760 | involved in, IEA
- osmF (glycine betaine ABC transporter periplasmic binding protein OsmF): acts upstream of or within, IEP PMID:15251200; IEP PMID:2821274
- yggT (uncharacterized protein YggT): acts upstream of or within, EXP PMID:19966467
- proP (osmolyte:H(+) symporter ProP): acts upstream of or within, IDA PMID:3514577
- treF (cytoplasmic trehalase): acts upstream of or within, IEP PMID:17015655 | involved in, IEA

Further genes annotated to more specific terms (1):
- proQ (RNA chaperone ProQ)
